# vacuolar proton-transporting V-type ATPase complex

Organism: Saccharomyces cerevisiae S288C
Source: Gene Ontology annotations
Aspect: cellular component
Evidence codes: IBA biological aspect of ancestor; IDA direct assay; IEA electronic annotation; IPI physical interaction

A proton-transporting two-sector ATPase complex found in the vacuolar membrane, where it acts as a proton pump to mediate acidification of the vacuolar lumen.

Genes annotated directly (18):
- VMA9 (H(+)-transporting V0 sector ATPase subunit e): part of, IPI PMID:30910982
- VMA3 (H(+)-transporting V0 sector ATPase subunit c): part of, IPI PMID:30910982
- VMA2 (H(+)-transporting V1 sector ATPase subunit B): part of, IPI PMID:30910982
- VMA22 (Vma22p): part of, IBA
- VMA13 (H(+)-transporting V1 sector ATPase subunit H): part of, IPI PMID:30910982
- VMA4 (H(+)-transporting V1 sector ATPase subunit E): part of, IPI PMID:30910982
- YPR170W-B (uncharacterized protein): part of, IPI PMID:30910982
- VMA16 (H(+)-transporting V0 sector ATPase subunit c''): part of, IDA PMID:11441017; IPI PMID:30910982
- STV1 (H(+)-transporting V0 sector ATPase subunit a): part of, IBA
- VMA8 (H(+)-transporting V1 sector ATPase subunit D): part of, IDA PMID:10801866; IPI PMID:30910982; IBA; IEA
- VMA6 (H(+)-transporting V0 sector ATPase subunit d): part of, IPI PMID:30910982; IBA
- VOA1 (Voa1p): part of, IPI PMID:30910982
- VMA1 (H(+)-transporting V1 sector ATPase subunit A): part of, IPI PMID:30910982
- VPH1 (H(+)-transporting V0 sector ATPase subunit a): part of, IPI PMID:30910982; IBA
- VMA5 (H(+)-transporting V1 sector ATPase subunit C): part of, IPI PMID:30910982
- VMA7 (H(+)-transporting V1 sector ATPase subunit F): part of, IPI PMID:30910982
- VMA11 (H(+)-transporting V0 sector ATPase subunit c'): part of, IPI PMID:30910982
- VMA10 (H(+)-transporting V1 sector ATPase subunit G): part of, IPI PMID:30910982; IEA

Identifier: GO:0016471
Synonyms: vacuolar hydrogen-translocating V-type ATPase complex
Parent terms: is a proton-transporting V-type ATPase complex; part of vacuolar membrane
Child terms with annotated genes: vacuolar proton-transporting V-type ATPase, V0 domain (9); vacuolar proton-transporting V-type ATPase, V1 domain (8)
